# AGCUUAU

Organism: Homo sapiens
Source: miEAA, miRBase Seed family mature

microRNAs (2):
hsa-miR-590-5p, hsa-miR-21-5p
